Heteropoda venatoria: curated Gene Ontology annotations
Source: UniProt-GOA
Evidence codes: EXP inferred from experiment

extracellular region (cellular component, GO:0005576)
- P58425 (Kappa-sparatoxin-Hv1a): located in, EXP PMID:9058605
- P58427 (Kappa-sparatoxin-Hv1c): located in, EXP PMID:9058605
- A0A088BP94 (Mu-sparatoxin-Hv2): located in, EXP PMID:29880771
